cellular response to acetate
Nakaseomyces glabratus CBS 138, Gene Ontology annotations

Any process that results in a change in state or activity of a cell (in terms of movement, secretion, enzyme production, gene expression, etc.) as a result of an acetate stimulus.

Identifier: GO:0071311
Parent terms: is a response to acetate; is a cellular response to oxygen-containing compound
Aspect: biological process
Evidence codes: IMP mutant phenotype

Genes annotated directly (1):
- AQR1 (Aqr1p): acts upstream of or within, IMP PMID:23805133
